Transcription factor: TIGD1 (tigger transposable element derived 1)
Species: Homo sapiens
Database: ChEA3 tissue library, all tissues
Content: genes co-expressed with the factor in samples of this tissue

Co-expressed genes (300):
INTU, FRK, ERVW-1, CFAP69, FBXO15, B4GALNT2, CLN5, NOPCHAP1, RPAP2, CCDC125, CCDC122, AL023806.1, CCDC169, FAM241A, ZC3H11D, SRD5A1, AP002962.1, FAM228B, FCRL5, KCNV1, HTN1, MTRFR, NXNL2, ZNF670-ZNF695, SPATA6L,
ADAM32, MIPOL1, IGFL4, ZNF37A, CYB5R4, KIAA1328, TEX9, ZNF471, WTIP, SPTLC3, POTEC, KYNU, ASB3, ACOT11, DYNAP, DDHD1, AKR1B15, APOL4, XRCC2, ASPA, TPH2, SZT2, ATP9B, MYORG, FGF13,
TEX35, AC008072.1, CYB5R5, EPPIN, TMEM182, ZNF37BP, PGBD2, RP11-455G16.1, INO80C, HELB, SULT1B1, RP11-749H20.3, RP11-453N18.1, ZSCAN30, TMC2, TMEM212, OLA1P3, ATXN3, TRAPPC3L, FSIP2, MYLK3, ROCK1P1, SHISA9, TTC7B, ADAMTSL3,
EFCAB3, TCAF2, LINC02898, HTRA4, BLOC1S6, ALPK1, ZNF519, ASTN2, ALG11, RP11-536C10.3, RP11-124L9.2, TOGARAM2, STK33, CAPS2, WDPCP, GSTO2, SCART1, ZNF280D, REXO1L1P, ODF2L, LHFPL5, ZNF780A, EFCAB6, DNAJC10, FAM111B,
HLA-L, CCDC30, SHC4, C4BPB, REL, TTC34, CMSS1, HTN3, POU5F2, PCDHA4, DNM1P51, ATP10B, SUCLG2P4, SLC22A25, PRDM7, RASEF, AC024560.3, LINC00680, XAF1, KCNE4, NEDD4, ZNF621, SLFN12L, FOXD4L5, RP11-10O17.1,
ARL17A, MCF2L2, CCDC144A, ANKRD36BP2, PCSK5, SFT2D2, UNC80, TMEM45A, ANKLE1, CECR7, LDHAL6CP, BMS1P17, EYS, RP5-1063M23.3, MBD5, REV3L, CTD-2554C21.2, GLIPR1L2, UTS2B, WHAMMP3, ARHGAP28, EFHC1, MMS22L, CFLAR, RP11-484L7.2,
ASB4, MORC4, ABCA9, CYP46A1, SHPRH, ZNF224, HLA-DQA1, SMG1, ZDHHC15, RP11-153M7.3, GOLGA2P11, ANKRD30BL, GOLGA2P5, ZNF445, PUS7L, ZNF736, DPY19L2P2, KIAA2012, FAM47E, RP11-47I22.4, RP11-646I6.3, SMG1P1, KLRD1, CTD-2311M21.2, ATP5F1AP10,
SULT1C5P, ZNF480, GPR137C, GALR1, NFX1, HNRNPA1P54, FNTA, TCTN1, FOXL2NB, CCDC144BP, PDE6A, SMG1P3, LCLAT1, TRIM4, CHMP1B2P, CYSLTR1, SMAD2, MPV17L, FTO, FER, HSD17B2, RDH16, APOL6, POLR2J3, EFCAB12,
SFXN2, VPS13B, RP11-308D16.2, SETMAR, PFN1P2, ANKRD20A19P, OR11A1, RP11-307A17.2, AL354822.1, PRDM5, PATE4, DMAC2L, EPB41L4A, CCDC90B, MDM4, KIR3DX1, RP11-9J18.1, RP1-76C18.1, ANKEF1, ARID1B, STARD9, CSPG4P12, UGGT2, ZNF233, ALG10B,
IQCF3, RP11-568K15.1, CRYBB2P1, RANBP17, ARHGAP11B, CARINH, RP11-526A4.1, RGSL1, KLF8, SLC14A2, ITPRID1, CNTNAP3B, C12orf60, FGGY, ACSF3, ABCA6, ADAMTS16, TMEM106B, PLEKHA5, CYP3A5, DELEC1, TFPI, CEP43, CPLANE1, KCNC4,
CFL1P1, CSTPP1, SLC9D1, CFAP54, POC1B, GSTM2, AP4S1, RSPRY1, C12orf76, N4BP2L2, LRIG2, PPP5D1P, CHRM5, ZNF124, GK5, ZBTB37, ANGEL2, NPAP1, CA5B, AGO3, GNRHR2, TBC1D32, RGPD5, CDKL5, GPATCH2L,
SNX18P3, BEND6, POLR1HASP, KATNAL2, OR7D2, INSL6, RPS6KL1, ABCC9, NOTCH2NLA, THADA, TACR2, ORC4, ANKRD20A3P, PKD1L2, WFDC1, RP5-1000K24.2, PPIAL4G, RAD51D, ZNF773, AC009299.4, REDIC1, RP11-169L17.3, BEST3, ZBTB8B, LECT2
